GTEx SmallIntestine 20-29 vs 50-59
Homo sapiens, Harmonizome dataset GTEx Tissue-Specific Aging Signatures

aging signature described by "GTEx [Tissue] [Background Age] vs [Sample Age]" (Genotype Tissue Expression)

Set type: tissue sample
Association: gene-tissue sample associations by differential expression of gene across tissue samples
Measurement: gene expression by RNA-seq

Increased expression (250):
DYNLT3 ECRG4 GULP1 EIF4E3 PARD3B RNF11 KLHL20 EGLN1 CDC73 ADCY9 MIPOL1 RGS11 OPHN1 PPP1R3B USP12 FBXO8 MYOT LRP6 OTUD6B-AS1 ZFYVE9 PMP22 BMP6 C4orf36 SGCB CYP1B1-AS1
EDA2R RNF14 MXI1 ASAP2 SLAIN2 ID4 KIAA1191 SRCIN1 YAP1 SNX33 ARHGAP5 FAM120AOS LINC00294 DNAJC1 STAU2 EVI5 PPP2R3A PLCE1 NDNF ROCK2 KDSR TMLHE RYBP GNAQ LRP12
PTPN21 TUSC1 TSC22D1 GREM2 ITSN1 WNT11 EPB41L1 CTTNBP2NL EYA4 RNF185 AHNAK MYO1C HS1BP3 EEA1 OTUD7B CTDSPL PINK1 SPIN1 GAB1 VPS37A ANKRD27 DYNC2I1 JDP2 FAM13A HOOK3
PTPN20 CNNM2 TBX18 VTI1B SPAG9 TCIM C1orf21 ITGB5 PLOD1 BAD LMAN2L DNAJC6 STK3 LAMB2 FEZ2 KLHL23 NRXN1 DORIP1 MCOLN3 EPN2 PLEKHA3 DUSP3 EGLN3 TMEM245 RHOT1
DLG5 SNX13 DYNLRB1 SIRT2 SPRY2 RAB18 NCKAP1 TRAK2 SLK CDIPT DNAH7 MMGT1 PDGFA UBE2QL1 BTBD10 HRH1 LARGE1 YIPF6 FAM181B KCNIP3 OSBPL1A FLRT1 TFAP2A KLHL13 MLLT3
HSPA1B LGI1 LHFPL4 LRFN3 FGFR2 SLC25A23 DOCK1 MAP4K3 ZFYVE21 GSN NFE2L1 AP4M1 GNG12-AS1 PRRT2 ABCA10 ESYT2 HNRNPA3P9 RIC8B KIDINS220 NFIB KCNIP4 RPL23AP79 SBDS SNX16 RAB6A
CLOCK LAMTOR3 RTN4 GAS6 HPSE2 FZD7 ZHX1 SERAC1 CNKSR3 CAMTA1 CNTFR MED21 CD151 KIF13A LMO3 ECPAS AFF1 SLC6A15 CYTH3 PCGF2 GDNF FNDC3B CCDC30 CAV2 SEZ6
ASTN2 NDEL1 BLZF1 AJM1 MIR4458HG ANKRD50 LURAP1L TJP1 SV2C P4HA1 KCNQ1OT1 SSBP3 UBE3A LRP11 HACE1 PSEN2 CADM2 PHOSPHO2 CPQ DNAJC21 ABCA2 H2BC6 RAB5B KHDRBS3 ARHGEF12
PRKCI SCAMP1 PRRG1 ZNF536 ADAM23 LRRC51 DVL1 ZNF654 SETD3 LRP3 MIMS2 KIF5B LRAT PFN2 SEMA3E RAB21 TTLL7 PPP2R5B PLP1 ZC3H14 C15orf61 NEGR1 LPP FNIP2 SPRY1
CAST SAP30L MGAT4C KAZN PHLDA3 BMPR1A CHMP3 IFRD1 DKK3 UBXN2A ATP6V1D LRPAP1 TPPP MINDY2 FZD1 CDC42BPA SOX13 ENDOD1 HDAC11 PACSIN2 TTLL11 MPRIP MAOB FEM1B THRB

Decreased expression (250):
GINS4, SBK1, SHCBP1, TACC3, CENPH, LINGO4, VRK1, PPIH, WDR77, ABTB3, LRP8, MCM2, LINC02235, TP53, LILRB4, TDP1, DSN1, UHRF1, MCM7, MCM5, KIF20B, STRIP2, WDHD1, FANCD2, RHNO1,
MCM3, RCC2, ZWILCH, LINC02615, CCNF, LEF1, FEN1, COTL1, DKC1, EFTUD2, ORC1, NCAPD2, NLRP2, NUDT1, CSTA, RAB43, MYBL2, MCM10, PASK, GABRP, CCNB1, KIF11, KIF2C, MCM6, DDIAS,
FBL, LYN, GEMIN4, FANCI, ATF7IP2, LTF, BLM, KCNC3, GBP5, IL2RA, CDC45, NUP50, RUMY1, HENMT1, ARRDC5, SUV39H1, HELLS, HROB, CLSPN, CDCA5, BUB1, TRIM59, SFXN2, LIMK1, WDR62,
ARHGAP11A, TIMD4, UCP2, ATAD5, NUF2, MAD2L1, DBF4, TBC1D31, LMNB1, PTTG1, VNN2, GTSE1, FERMT3, SKA1, ATAD2, CDK5R1, DDX28, EXO1, ITGB2, APBA2, NDC1, NDC80, SHMT2, KCNJ10, TOR3A,
NCAPH, KCNAB3, CHRM3-AS2, RRM2, APEX1, KLHDC7B, EXOSC8, RAD51AP1, ZNF101, YEATS4, CENPU, ZNF100, TESPA1, MND1, BICDL1, CHAF1A, PHACTR1, IL17REL, PLK1, DUS2, HAUS1, RMI2, GMFG, CCDC18, CD5,
PFAS, BRCA2, CCNB2, CDC25A, CCR6, CENPK, CDH3-AS1, CKAP2, MTFR2, FAM111B, CR1, CDC20, TREX1, NT5DC4, NUSAP1, RFC3, CSTF1, KIFC1, BUB1B, ZNF544, SIRPG, DAPP1, SELL, CD72, FANCA,
HCK, NCAPG2, CFP, AURKB, KIF18A, POLR2G, BIRC5, TNF, PDCD1, ZDHHC24, CR2, CENPA, ZNF587B, APOC1, ASF1B, PLK4, C11orf21, EXO5, BIN2, IGHD, CETP, PRR11, STAC3, RPSA, TRIM62,
CBX4, TREML2, SLX4, KIF20A, CDCA2, TMEM163, SIGLEC10, CDC6, ITGB2-AS1, NFE2L3, KMO, RUMY2, MSH2, CKAP2L, ORC6, NCAPG, RFWD3, DLGAP5, IKBKE, CBX3, BACC1, CASP2, TRBV23-1, NUP93, CCDC150,
SKA3, ICAM3, GPR150, COMMD9, MICB, IRAG2, H2AX, TOP2A, CENPE, LINC00861, ILRUN-AS1, ERMN, PDE6B, SWSAP1, PKMYT1, IL24, SPNS3, REELD1, CPSF3, TIPE2, POLE3, CD24, LAMP3, IL12RB1, ARPC3,
HAUS8, SGO2, CENPF, TSSK4, TIGIT, CDK1, RYR3-DT, TCF19, MIR9-3HG, HCST, TCL1A, MCM4, GZMM, FYB1, FOXP3, SNX20, CKS2, C1orf162, CCAR2, BCL2L12, CEP55, PCNA, ARID3A, MGC12916, EBI3
